Disease: spastic ataxia
Species: Caenorhabditis elegans
Database: Alliance of Genome Resources disease annotations
Description: A hereditary ataxia that is characterized by early onset of cerebellar ataxia, pyramidal tract signs and peripheral neuropathy.
Identifier: DOID:0050952
Parent terms: is a hereditary ataxia; is a intellectual disability; is a optic atrophy; is a Spinocerebellar Ataxias; is a Muscle Spasticity
Child terms with annotated genes: spastic ataxia 1 (2); spastic ataxia 2 (1); spastic ataxia 4 (1); spastic ataxia 5 (1); Charlevoix-Saguenay spastic ataxia (1); spastic ataxia 8 (1)
Evidence codes: IEA electronic annotation

Associated genes (6):
- spg-7 (AFG3-like protein spg-7): implicated via orthology, IEA based on AFG3L2 (Hsa)
- pbo-1 (EF-hand domain-containing protein): implicated via orthology, IEA based on CHP1 (Hsa)
- chpf-1 (EF-hand domain-containing protein): implicated via orthology, IEA based on CHP1 (Hsa)
- mec-12 (Detyrosinated tubulin alpha-3 chain): implicated via orthology, IEA based on TUBA4A (Hsa)
- chpf-2 (EF-hand domain-containing protein): implicated via orthology, IEA based on CHP1 (Hsa)
- coq-4 (Ubiquinone biosynthesis protein coq-4, mitochondrial): implicated via orthology, IEA based on COQ4 (Hsa)

Further genes annotated to more specific terms (6):
C53A5.16, cog-1, F22G12.4, snb-1, snb-2, unc-104
